Organism: Rattus norvegicus
Source: Alliance of Genome Resources disease annotations
Evidence codes: IEA electronic annotation

Associated genes (1):
- Tor1a (torsin family 1, member A): implicated via orthology, IEA based on TOR1A (Hsa)

Disease: arthrogryposis multiplex congenita-5
An arthrogryposis multiplex congenita that has material basis in homozygous or compound heterozygous mutation in the TOR1A gene on chromosome 9q34.
Identifier: DOID:0080981
Synonyms: AMC5
Parent terms: is a arthrogryposis multiplex congenita
